Familial Amyloid Polyneuropathies
Homo sapiens, DISEASES (Jensen lab), knowledge channel; confidence from 1 to 5

Inherited disorders of the peripheral nervous system associated with the deposition of AMYLOID in nerve tissue. The different clinical types based on symptoms correspond to the presence of a variety of mutations in several different proteins including transthyretin (PREALBUMIN); APOLIPOPROTEIN A-I; and GELSOLIN.

Identifier: DOID:9001512
Synonyms: Amyloid Neuropathy Type 1; Appalachian Type Familial Amyloid Polyneuropathy; British Type Amyloid Polyneuropathy; familial amyloid neuropathies; Familial Amyloid Neuropathy, Andrade Type; Familial Amyloid Polyneuropathies
Parent terms: is a Nervous System Heredodegenerative Disorders; is a Familial Amyloidosis; is a Amyloid Neuropathies
Child terms with annotated genes: hereditary systemic amyloidosis 1 (1); lattice corneal dystrophy (10)

Genes annotated directly (3):
- APOE (apolipoprotein E): confidence 4, AmyCo
- CLU (clusterin): confidence 4, AmyCo
- TGFBI (transforming growth factor beta induced): confidence 4, AmyCo | confidence 5, MedlinePlus

Further genes annotated to more specific terms (9):
ACTA2, APCS, C3, C9, CST3, GSN, LTF, SERPINA1, TTR
